Gene set: Pyemia
Species: Homo sapiens
Database: Harmonizome dataset DisGeNET Gene-Phenotype Associations
Link: https://www.disgenet.org/browser/0/1/0/C0034189
Set type: phenotype
Association: gene-phenotype associations curated from genetic association studies
Measurement: genetic association by data aggregation from genome-wide association and other genetic association studies

Genes (24):
- ADM (adrenomedullin)
- ADORA2A (adenosine A2a receptor)
- ADORA2B (adenosine A2b receptor)
- ANGPT1 (angiopoietin 1)
- CASP3 (caspase 3)
- CSF3 (colony stimulating factor 3)
- CXCR2 (C-X-C motif chemokine receptor 2)
- HMGB1 (high mobility group box 1)
- IFNA2 (interferon alpha 2)
- IFNG (interferon gamma)
- IL10 (interleukin 10)
- LBP (lipopolysaccharide binding protein)
- LTA (lymphotoxin alpha)
- MAPK1 (mitogen-activated protein kinase 1)
- MAPK3 (mitogen-activated protein kinase 3)
- MIF (macrophage migration inhibitory factor)
- MMP9 (matrix metallopeptidase 9)
- NOS2 (nitric oxide synthase 2)
- NOS3 (nitric oxide synthase 3)
- PROC (protein C, inactivator of coagulation factors Va and VIIIa)
- TGFB1 (transforming growth factor beta 1)
- TGFBI (transforming growth factor beta induced)
- TLR4 (toll like receptor 4)
- TNF (tumor necrosis factor)
